# mmu-miR-206-3p

Organism: Mus musculus
Source: RegNetwork

Targets (703):
2310002L09Rik, 5430421N21Rik, Abca1, Abcb7, Abhd6, Acap2, Acer2, Actb, Actn1, Adam19, Adar, Adgra3, Adpgk, Adprhl1, Adss, Ago1, AI837181, Ajuba, Alkal2, Alpl, Alx1, Ammecr1l, Ankib1, Ankrd13c, Ankrd23,
Ankrd29, Anp32b, Anxa2, Anxa4, Anxa5, Ap1s1, Ap3d1, Api5, App, Arap2, Arcn1, Arf3, Arf6, Arfgef2, Arfip1, Arhgap21, Arhgef3, Arid2, Arih1, Arrdc3, Ash1l, Atf2, Atg13, Atp6v1a, Atp6v1b2,
Atp6v1g2, Atxn1l, Avil, Avl9, Avpr1a, AW209491, AW549877, Azin1, Baat, Bach2, Bag4, Baiap2, BC006779, BC018507, BC024479, Bcl11a, Bcl6b, Bcl7a, Bclaf3, Bdnf, Bex2, Bex4, Bhmt2, Bicd1, Blcap,
Bltp3b, Bpnt1, Braf, Bri3, Bri3bp, Bscl2, Bsn, Btaf1, C1galt1, C77370, Caap1, Cacnb2, Calm1, Calm2, Camk1d, Cap1, Capn13, Caprin1, Carmil1, Cask, Cav2, Cbl, Cbx6, Ccdc169, Ccnd1,
Ccnd2, Ccp110, Ccsap, Ccser1, Cd2ap, Cdc14a, Cdc42, Cdc42se1, Cdk14, Cdk9, Cebpz, Celsr3, Cenpe, Cers2, Chst11, Chsy1, Cited2, Clcn3, Clock, Cltc, Cmtm5, Cnn3, Cnot1, Cnr1, Cnrip1,
Coa4, Col15a1, Col4a3, Col4a6, Coro1b, Coro1c, Cox8a, Cpeb1, Cped1, Cplx2, Cpne4, Cpsf7, Crem, Crk, Csf1, Ctbp2, Ctnnd1, Cttnbp2, Cttnbp2nl, Cwf19l1, Cxcr4, Cyb5b, Cytip, Daam1, Dcaf12l1,
Ddx17, Ddx3x, Ddx5, Det1, Dgat2, Dgke, Dgkg, Dgkz, Dhx15, Dlc1, Dlg1, Dlg4, Dlg5, Dnajc13, Dnajc5, Dnajc6, Dnmt3a, Dzank1, E2f5, Eaf1, Edn1, Eed, Eeig1, Efna2, Efnb2,
Eif1ax, Eif4e, Elac1, Elf1, Elof1, Elovl6, Eml3, Eml4, Emx2, Entpd7, Epb41l4b, Epc1, Erc1, Ets1, Exo5, Exoc8, Eya4, F8a, Faf2, Fam117b, Fam13b, Fam168a, Fam168b, Fam91a1, Fap,
Fbln2, Fbp1, Fbxl20, Fbxo33, Fbxw7, Ferry3, Fgf14, Fgf4, Fn1, Fndc3a, Fndc3b, Fnip1, Fosb, Foxp1, Fras1, Frem1, Frmd8, Frs2, Fstl1, Fubp1, Fubp3, Fut8, Fyn, Fzd7, G3bp2,
G6pdx, Gas2l1, Gch1, Gdap1l1, Gdf6, Git1, Gja1, Gja3, Gkn2, Glcci1, Glis2, Gm13749, Gnal, Gnaq, Gnb1, Gng4, Gnpda2, Gnpnat1, Gnptab, Golph3, Gpc6, Gpd2, Gpr158, Gria3, Grk6,
Gtf2b, Gucy2f, H3f3b, Hacd3, Hace1, Hand2, Hdac4, Hdgfl3, Hgf, Hhip, Hic2, Hinfp, Hivep2, Hk3, Hmbox1, Hmcn1, Hmgcr, Hmgn1, Hmgxb4, Hnrnpa1, Hnrnpa3, Hnrnpk, Hnrnpu, Hoxa3, Hs3st3b1,
Hsd17b11, Hsp90b1, Hspd1, Hspe1, Hycc1, Id1, Id2, Id3, Ift80, Igf1, Igfbp5, Igsf5, Il12b, Il3, Il6, Ilf2, Ip6k2, Ipo8, Jarid2, Josd1, Jund, Kank4, Kat6a, Kcnc1, Kcnd2,
Kcnd3, Kcnf1, Kcnip3, Kcnj2, Kcns1, Kctd10, Kctd13, Kdm2b, Kdm5d, Khdrbs2, Khsrp, Kif2a, Klhl29, Klhl5, Klhl6, Kmt2e, Knop1, Kpnb1, Ktn1, Larp4, Lasp1, Ldoc1, Lin7c, Lmbr1, Lpp,
Lrat, Lratd1, Lrch1, Lrrc8a, Luzp1, Lyzl6, Mab21l1, Mag, Magi2, Mal2, Man1a, Map1a, Map3k1, Map4k3, Mapk3, Mapkbp1, Mast2, Matr3, Max, Mbtd1, Mcf2, Mea1, Mecom, Med1, Meis1,
Meox2, Met, Mex3c, Mgat4a, Miga2, Mitd1, Mllt3, Mmd, Mmd2, Mmp16, Mnt, Mocos, Mon2, Mpz, Mrtfa, Mtmr2, Mtmr4, Mtpn, Mtss1, Mtx1, Mxd1, Mylk, Myocd, Myt1l, Nadk,
Nalf1, Nap1l5, Nat8l, Nck2, Ncoa3, Ndel1, Ndrg3, Ndst1, Ndufa8, Necab1, Nedd4l, Neto1, Neurod2, Nfat5, Nfatc2, Nfatc3, Nfxl1, Nhsl3, Nmt2, Nol4l, Notch3, Npas3, Nr1h3, Nr4a2, Nsd3,
Ntrk2, Nucleolin, Nup50, Nxt2, Odf4, Onecut2, Osbp, Osbpl7, Otud5, Otx2, P4htm, Pafah1b1, Pafah1b2, Pak3, Pan2, Pank3, Pax3, Pax7, Pdcd10, Pdcd4, Pde1a, Pde4b, Pde6d, Pde7a, Pdgfa,
Pdik1l, Peak1, Pgam1, Pgrmc1, Phax, Phc2, Phex, Phf6, Phip, Phlpp2, Picalm, Pik3c2a, Pip4p1, Pitpnc1, Pla2g4a, Plekho2, Plpp5, Plppr4, Plxna4, Pm20d1, Pmepa1, Pml, Pogk, Pola1, Poldip3,
Ppib, Ppm1b, Ppp1r3b, Ppp2r5a, Ppp4r2, Ppp4r3b, Prex1, Prkacb, Prkcb, Prlr, Prr14l, Prrc1, Pspc1, Ptbp1, Ptma, Ptpn1, Ptpn14, Ptprg, Ptprj, Ptprr, Pwwp3b, Qki, Rab43, Rab6a, Rabgap1l,
Rad54l2, Ralgapb, Rap1b, Rarb, Rasa1, Rasa2, Rasgrp1, Rc3h2, Rcan2, Rcl1, Rev1, Rhot1, Rictor, Rit2, Rnf111, Rnf138, Rnf145, Rnf150, Rnf19a, Rnf38, Rnf40, Rngtt, Rrbp1, Rsbn1, Rsbn1l,
Rspo3, Rsu1, Rufy2, Rybp, Samd9l, Sash1, Satb2, Scaf11, Sdcbp, Sec22b, Sec61a1, Sec62, Sec63, Sema6d, Serp1, Serpinf1, Setbp1, Sfrp1, Sfxn5, Sgk1, Sh3bgrl3, Skic8, Skida1, Skp2, Slc10a7,
Slc16a3, Slc22a1, Slc24a2, Slc25a1, Slc25a22, Slc25a25, Slc25a53, Slc29a3, Slc31a1, Slc33a1, Slc35f1, Slc37a3, Slc38a3, Slc39a10, Slc39a9, Slc45a4, Slc72a1, Slc7a2, Slc8a1, Slc8a2, Smap1, Smarca4, Smarcb1, Smarcc1, Smg1,
Smim14, Smyd4, Snai2, Snap25, Snrnp27, Snx2, Snx25, Sod1, Sox6, Sp1, Sp2, Spats2l, Speg, Spire1, Spred1, Sprr1b, Spry1, Sptbn1, Sptlc2, Sra1, Srgap2, Sri, Srp72, Srsf1, Srsf3,
Srsf9, Ss18, Sspo, Stag2, Stard7, Stc2, Steap3, Stk39, Stpg2, Strc, Sulf1, Sumo2, Syncrip, Syt1, Tab3, Tacr1, Taf3, Tagln2, Tank, Taok3, Tbc1d15, Tbp, Tbx3, Tcam1, Tcf7l2,
Tcp11l1, Tecpr2, Tent2, Tex2, Tfe3, Tgfbr3, Tgif1, Tgif2, Thbs1, Thoc2, Thrb, Timp3, Tinag, Tkt, Tmcc1, Tmem135, Tmem178, Tmem243, Tmod2, Tmsb4x, Tmx1, Tnks2, Tnpo2, Tnrc6b, Tpm3,
Tpm4, Tppp, Tra2b, Trappc3, Trappc4, Trhde, Trim2, Trim37, Trim42, Trim44, Trps1, Tshz3, Tspan4, Tspan9, Tspoap1, Tspyl4, Ttc7b, Tufm, Twf1, Ubc, Ube2h, Ube4a, Ubn1, Ubqln1, Ubr5,
Unc119b, Unc50, Usp33, Ust, Utrn, Vamp2, Vegfa, Vezf1, Vstm2b, Wasf1, Wbp1l, Wdr1, Wdr48, Wdr6, Wipf2, Wiz, Wnt3, Xpnpep3, Xpo6, Xrn2, Yipf4, Ypel2, Ywhab, Ywhaq, Ywhaz,
Zbtb4, Zbtb41, Zc3h7b, Zcchc13, Zeb2, Zfhx4, Zfp148, Zfp217, Zfp236, Zfp280d, Zfp326, Zfp36l1, Zfp36l2, Zfp580, Zfp800, Zfp827, Zfyve27, Zic4, Zkscan1, Zmat3, Zmynd11, Zmynd15, Zmynd8, Zranb3, Zup1,
Zw10, Zxdb, Zzz3
